PMC2810662-gb-2009-10-11-r121-S6.XLSX-Sheet2-EGR2 EGR2
Homo sapiens, Enrichr library Rummagene transcription factors

Study: PMC2810662
Set type: gene sets mined from supplementary tables of open-access papers
Resource: https://rummagene.com/

Genes (18):
E2F2 ELK1 FOXD1 KLF13 KLF4 MAFB NFATC1 NFATC2 PPARD PPARG PRDM1 RARA RARG RXRA SNAI1 SNAI3 SPIB STAT3
